Organism: Homo sapiens
Source: Harmonizome dataset GeneRIF Biological Term Annotations
Set type: biological term
Association: gene-biological term associations from literature-supported statements describing functions of genes
Measurement: association by literature curation

Genes (8):
ABCA4, CD4, CD8B, DRD4, F2, F8, MIR224, PTEN

Gene list: methodologies
